# mating-type region heterochromatin

Organism: Candidozyma auris
Source: Gene Ontology annotations
Aspect: cellular component
Evidence codes: IEA electronic annotation

Heterochromatic regions of the chromosome found at silenced mating-type loci.

Genes annotated directly: located in, IEA (10):
B9J08_001130 B9J08_005144 B9J08_004881 B9J08_004839 B9J08_000752 B9J08_002059 B9J08_001173 B9J08_003368 B9J08_002072 B9J08_002917

Identifier: GO:0031934
Parent terms: is a heterochromatin
